Fusarium pseudograminearum CS3096: curated Gene Ontology annotations
Source: UniProt-GOA
Evidence codes: EXP inferred from experiment

AMP dimethylallyltransferase activity (molecular function, GO:0009824)
- FCK1 (Bifunctional cytokinin biosynthesis protein): enables, EXP PMID:28802024

cytokinin riboside 5'-monophosphate phosphoribohydrolase activity (molecular function, GO:0102682)
- FCK1: enables, EXP PMID:28802024
